Organism: Homo sapiens
Source: ChEA3 tissue library, endocrine glands
Content: genes co-expressed with the factor in samples of this tissue

Co-expressed genes (300):
TMED7-TICAM2, MAFG, THAP1, ZNF670, MED1, CCNT1, PATL1, MAPK6, BAGE2, SMCR8, PIP4P1, FEM1C, OSBPL8, GPR176, ETF1, CCDC93, RRAGC, POLR3D, TAF4B, KDSR, TP53TG5, KCTD5, MID1, ATG12, CDK5R1,
ENTPD7, LRRC8E, ZSCAN20, TOR1B, UBTD2, RAB3B, ADNP2, ZNF281, ELK1, FASTKD5, VAC14, MPP3, ZSWIM4, PLAGL2, NCOA3, PPP2R2A, TNFSF9, SQSTM1, SLFNL1, FTH1P15, GRAMD4P7, USP36, SIRT1, AC093616.4, NAA11,
BRWD3, ULBP2, TUT7, RBM12, IL24, FOXD1, GNA13, DUSP3, CEP295NL, ZBTB21, EPHB2, LUZP1, SRP72P2, PMAIP1, ZNF280A, URB1, ZSWIM6, CBL, GABRQ, ZBTB43, ANKRD50, MYSM1, ADAM20P3, AL109923.1, TRIM3,
ELF4, SRFBP1, EPG5, PUM1, PRNP, RBM27, TSC22D2, OTUD3, USP12, FOXJ3, SEC24A, RYBP, AOC2, FKBP15, CTSA, TRIM25, POTEM, SIX4, TMPRSS11F, CTD-2010I16.1, ADORA2B, RAD18, MUL1, CBX5P1, ZNF800,
MEX3B, MCTP1, HIF1A, GBE1, GOLGA7, CREBRF, SP4, PPTC7, MFAP3, CSAG2, TAF4, RP5-1049G16.4, CTU1, RPSAP52, LRTM3, ATP13A3, CRY1, FGF2, AC006486.9, RP11-529H22.1, MBD1, ZNF143, SERTAD2, SLC3A2, TENT4A,
EIF3FP1, RPRD1B, COLEC10, SACK1G, ZBTB9, TXLNG, CELF1, GMEB2, CTAG2, PSG9, KLHL21, PIP4K2C, VPS18, LRRC37A15P, YRDC, CWC22, RNF103-CHMP3, NFIL3, LVRN, ZNF473, KPNA4, LIMA1, RPS6KC1, ELOVL4, LEMD3,
SYS1, PAQR3, BACH1, RLF, RP11-529K1.3, RP11-18B3.2, TRMT61A, NAP1L4P1, KCTD7, TIGD2, TFAP2E, MAGEA3, UBR4, MMP3, IL13RA2, TRIO, DLX2, CHD1, CH17-260O16.1, DNTTIP2, SLC35A2, GNPDA1, TBC1D22B, ZNF35, RNF19B,
SCML1, ZNF878, SLC6A15, CTD-2083E4.5, RFK, HNRNPA3P9, RELT, HEATR1, CLTC, ZNF697, MAGEB2, ASPHD1, STK35, SART3, RBM15, GEM, PI4K2A, CTD-2540L5.9, MAP3K9, SH2D5, FAM168B, ZNF695, MTND5P26, RP11-635N19.2, SNAI1,
TRIML1, TMEM132A, SPTY2D1, COX6A1P2, MXD1, GAD2, UTP20, SCYL2, ZNF654, CPA4, SNAPC1, RPL18AP3, KITLG, ZBTB6, NF1P6, NUFIP2, SPAG1, RND3, ELL2, RASSF8, MAPK6P3, SENP1, SLC36A4, B3GNT5, RP11-78F17.3,
SLC7A5P1, OSER1, PLD6, PALM2AKAP2, ZNF207, SPATA25, RP11-536L3.4, CBLIF, LINC00431, KLF7, TTI1, STX3, ATG3, MARK2P8, CDK7, PRDM8, NGF, FAM53C, SPANXB1, CTB-75G16.1, XPO6, PPP1R15B, ELL, LIN54, RNF175,
YTHDF1, PSG6, TRPC4, UCN2, MAPRE1, PPP2R3C, PPP4R4, NR1D2, TMEM201, NEMP1, NKIRAS1, QSOX2, USP32, CBX4, ADCY10, PUSL1, SGCZ, PSG11, ILRUN, SMURF1, PPP3R1, SERPINB7, ALOXE3, MAGEB1, KLHL26,
ANKRD33, CCT5P1, TRIM37, ARL14EPL, SLAIN2, RP11-697E23.1, AC010240.2, ZFYVE1, UBE2S, ZC3H12A, RELL2, RMND5A, RP11-294C11.1, RBBP5, DDX27, METTL4, RP11-59E19.3, AC002075.3, APC2, COX10, UBE4A, WDR47, UBA6, RP11-156P1.2, RFX7

Transcription factor: MTF1 (metal regulatory transcription factor 1)
